Compound: PD228194
Species: Homo sapiens
Database: Probes & Drugs

Targets (4):
- FTL (ferritin light chain): biochemical pActivity 4.9
- POLB (DNA polymerase beta): biochemical pActivity 4.35
- RORC (RAR related orphan receptor C): biochemical pActivity 4.65
- SKA: biochemical pActivity 5.62
